# filamentous growth of a population of unicellular organisms in response to heat

Organism: Candida tropicalis MYA-3404
Source: Gene Ontology annotations
Aspect: biological process
Evidence codes: IEA electronic annotation

The process in which a group of unicellular organisms grow in a threadlike, filamentous shape in response to an increase in temperature.

Genes annotated directly: acts upstream of or within, IEA (18):
MNN9, ESS1, SIT4, SNF5, HMS1, GPA2, HGT4, TPS1, RAS1, KEX2, GPR1, BMH1, MDS3, MYO2, CBK1, HOG1, SRV2, CSH3

Identifier: GO:0036168
Parent terms: is a response to heat; is a filamentous growth of a population of unicellular organisms
Child terms with annotated genes: invasive growth in response to heat (1)
